Organism: Drosophila melanogaster
Source: Alliance of Genome Resources curated wild-type expression

Genes expressed here (1):
- Ca-alpha1T (Ca[2+]-channel protein alpha[[1]] subunit T): (adult stage, in situ reporter) PMID:26647714

Structure: pedunculus neck of adult mushroom body
The proximal (posterior or posterior superior) point of the pedunculus at which Kenyon cell fibers converge beneath the calyx to form the pedunculus.
Identifier: FBbt:00045008
Synonyms: PEDN; pedunculus neck
Parent terms: is a synaptic neuropil subdomain; is a mushroom body neuropil subdivision; part of pedunculus of adult mushroom body
